# transcription initiation at RNA polymerase III promoter

Organism: Homo sapiens
Source: Harmonizome dataset GO Biological Process Annotations 2023
Set type: biological process
Association: gene-biological process associations from curated gene annotations
Measurement: association by literature curation

Any process involved in the assembly of the RNA polymerase III preinitiation complex (PIC) at an RNA polymerase III promoter region of a DNA template, resulting in the subsequent synthesis of RNA from that promoter. The initiation phase includes PIC assembly and the formation of the first few bonds in the RNA chain, including abortive initiation, which occurs when the first few nucleotides are repeatedly synthesized and then released. Promoter clearance, or release, is the transition between the initiation and elongation phases of transcription. (Gene Ontology, GO_0006384)

Genes (5):
- CRCP (CGRP receptor component)
- POLR3H (RNA polymerase III subunit H)
- GTF3C1 (general transcription factor IIIC subunit 1)
- ZFP36L1 (ZFP36 like 1 zinc finger CCCH-type)
- PTPN18 (protein tyrosine phosphatase non-receptor type 18)

Link: http://amigo.geneontology.org/amigo/term/GO_0006384
